# lymph vessel development (GO:0001945)

Organism: Danio rerio
Source: FishEnrichr library GO Biological Process GeneRIF Predicted zscore
Set type: genes predicted for the term from their co-expression with genes already linked to it

Genes (80):
mef2aa, slc9a3.2, hnf1ba, tgfb1b, rpl22, cbfb, ren, aqp1a.1, etsrp, hbaa1, itchb, lzts2a, ahr2, fhl1b, msna, sox18, slc4a2a, nphs2, prkar1aa, smad1, rpl36, angptl1a, dusp6, slc12a3, sfrp5,
klf6a, rbp4, wls, jdp2b, mmp2, lrp2a, myh11a, meis1b, cyp26b1, rab1ab, gfi1b, tmsb4x, ar, tmem88a, maoa, spns2, fli1, apln, slc5a12, ackr3b, igf2b, ehd1b, tal1, dlc, pdgfrb,
yap1, dysf, creb3l2, myo1cb, hey2, gas6, atp1a1a.5, krit1, fam53b, flt4, tpm3, s1pr1, kdrl, rap1b, slc26a6l1, p2rx7, pak2a, csad, stab2, fn1b, clu, rab11a, mafba, ednraa, acvrl1,
flna, tspan36, lpp, hoxb8a, rps19
